# otosclerosis

Organism: Homo sapiens
Source: Harmonizome dataset DISEASES Text-mining Gene-Disease Association Evidence Scores
Set type: disease
Association: gene-disease associations from automated text-mining of biomedical literature
Measurement: association by text-mining

Formation of spongy bone in the labyrinth capsule which can progress toward the STAPES (stapedial fixation) or anteriorly toward the COCHLEA leading to conductive, sensorineural, or mixed HEARING LOSS. Several genes are associated with familial otosclerosis with varied clinical signs. (Experimental Factor Ontology, EFO_0004213)

Genes (58):
A1BG, COL1A1, RELN, NOG, NOTCH1, TNFRSF11B, BMP2, ARFRP1, SLC26A2, BMP4, BMP3, CD46, COL1A2, TGFB1, CTDSP2, EML1, PGRMC1, CRLF1, HLA-A, FRZB, TBPL1, BMPR1B, BMP5, ALPG, ALPP,
ALPL, CALCA, FNDC3A, EGR3, SMAD6, FMN1, NDUFB9, MATN3, INTS11, ASPN, DYNLT1, PDSS1, CHD7, GJB2, RUNX2, BMPR1A, WIPF2, C3, XDH, CALCR, SLC6A7, AGT, NF2, TNF, IDS,
PTH, BIRC2, MAPK1, HLA-C, TES, PI3, BMPR2, GC
